NCIH650
Homo sapiens, Harmonizome dataset DepMap CRISPR Gene Dependency

Lung Adenocarcinoma cell line (Cancer Dependency Map)

Link: https://depmap.org/portal/cell_line/ACH-000945
Set type: cell line
Association: gene-cell line associations by sensitivity of cell line to gene knockdown
Measurement: relative cell proliferation

Genes (1608):
NINL, GDAP1L1, KIAA1958, ZNF740, HLA-DRB5, TGM2, PKIA, PPP1R16B, PLSCR4, ADIG, IFNB1, ANO10, CATSPERB, ANKRD29, MEI1, LBP, PPP2R5A, IGSF21, CACNA2D4, PPEF1, CYP3A7, STEAP1B, TDRD9, FSD1L, ADARB2,
HSPA12B, CLRN1, G6PC2, GRID1, S100G, MID1, PLA2R1, TOX2, SGK2, BPI, DUSP5, CST8, CHSY3, UBXN2A, C3, FGFBP2, RADX, HPCAL1, ACKR3, DECR1, TMEM231, WIPI1, LNX2, GSTA4, GPR171,
DPYS, ESAM, PLCD4, SGSH, HLA-B, HLA-DQB1, UBE2U, ASB18, PLEKHH2, BEST4, ENTPD6, CNTNAP2, AREG, HSDL1, TNIK, GPRC5D, IQCK, FAM171A1, LY86, NLGN3, CCDC15, STAT1, TMEM63B, SOAT2, ABCB1,
CSMD2, SLC32A1, PHC3, ADAMTS3, FAM76A, CYP4X1, KCNG2, APOH, BMPER, TENT5D, DHH, ANGPTL7, SAMD9, HEYL, PROP1, YTHDC2, HLA-DRA, CALCRL, FAT1, ATP13A2, CD14, FAM193B, PDE1A, CAVIN4, ZFP62,
PFKM, WWP2, ENPP3, FBXO6, LLGL1, MICU3, DUS4L, HIC1, SNCB, HTR1D, CHST12, S100A8, TGFBI, CATSPERT, GRIA3, MTUS2, FABP6, SH3TC2, RIN3, PEX11G, PGLYRP2, CD1A, SOX14, TM4SF19, SFN,
ARHGEF18, TCF19, RNF122, KCNJ14, BLOC1S4, CNGA4, GSTM5, ADGRL2, EPOR, PIK3AP1, STRADB, B3GNT9, PDE6A, ZHX3, HIPK3, GPD2, CC2D2B, REC114, IFNGR2, PAFAH2, PARP14, AMACR, FGB, RETREG1, GATM,
CCDC66, PRRT3, KDELR2, ASIC5, MTCL2, SMIM29, KLRC4, SCUBE2, TNFRSF21, PRKCQ, B3GALT2, GFPT2, ITIH1, SYNGAP1, TM4SF4, KCNE5, AIMP2, GNAL, ZNF320, HCN4, PGAP4, UHRF2, MRC1, SERPINB4, ARL14EP,
CEMIP, SEMA3D, ERI3, TAS2R9, KLHL38, BICC1, COMP, ANXA5, SIDT1, PRDM9, ADAM12, DNAJC27, FAM20C, BLID, MCM8, TRIM62, EFCAB3, DNAL4, GJB7, SCN4A, INSL4, KLHL29, CABS1, SLC22A16, SLC9A1,
UGT1A7, HEG1, CAPZA3, CACNG4, LOXL2, SNCG, CHST4, SLC35D3, CPNE6, EEF1AKMT2, PFN4, FAM186A, CD70, IGSF9, ADAM23, XKRX, CSN3, ABCA12, CALY, KRTAP6-2, UPP1, ABHD6, PSG1, EPHB4, DDAH2,
SCARA3, BRPF3, ALLC, PDE7B, QSER1, TACC2, SLC6A11, ITGB7, GHDC, ZNF76, KIF3C, PPP3CC, IDO1, KAZN, TTC39B, PROM1, HEPHL1, IQSEC2, TRIM67, NLRC4, KEL, ICAM2, BPIFA2, IL17RC, PKDREJ,
SULT6B1, NSG1, CEP128, CAMTA1, OPN1LW, SYNDIG1, PDGFRL, RBM41, SERTM1, DGKD, LY6G6C, NOL4L, AMMECR1L, SUMF1, SPART, CRHR2, RPS6KL1, PLOD2, MAGEB3, NTN3, MYOF, CENPB, TAS2R16, ARHGAP22, PI4K2B,
PCDHGA3, PTPN13, HSF5, PBDC1, NLRX1, HEPACAM2, NCR3, AKAP4, NFKBIB, FBXO36, COL9A2, RPEL1, C17orf107, SPNS2, KIR3DL1, PLA2G2E, ARFGAP2, AUTS2, APC2, LRRK1, OPTC, CD226, ZNF530, OLFML1, BBOF1,
GRM7, ESM1, DBN1, CARD9, CMC4, LRRC8E, SCNN1B, FOXP3, RORA, DLK1, STAM, ISLR2, PRMT2IP, KCNS2, L3MBTL1, FSTL5, DGKA, CCDC178, SHH, NOX3, PTGDS, METTL21A, NKX6-1, SCP2D1, GRIK5,
ARHGEF17, RBL1, GABRB3, AHI1, MCIDAS, HHIPL2, ELAPOR1, CSMD1, RGS1, ZNF264, CHRNB2, PRSS53, BCAR3, EVC2, ADD2, CLK4, SPP2, CFAP91, TMX4, SACK1D, H4C13, PDF, LIMK2, PTPRD, GNA13,
PKIG, GDF6, MEGF11, ZNF614, GID8, RASGEF1C, AKAP12, ZNF706, FMO3, TPP1, IFT56, ENPP6, HSPG2, ZNF615, TMEM187, PTGER2, PAQR5, MEX3D, NMUR2, GAPDHS, ANK3, KLHL20, TRAF3, PPIL3, MICAL1,
BRCC3, LCMT2, EFR3B, BSDC1, RNF13, ZNF449, EPHA8, ACOT8, LMAN2, FCGR2A, DDR1, WNT3, FHIP1B, ASIC1, KCNC3, TSHZ1, STON2, ATAD2, SLC30A3, FLACC1, SPEF1, KCNF1, MTMR7, TSPYL4, ZNF827,
VAMP3, SAG, RAP1A, C8orf48, CMTM8, RARB, ZNF786, TTC9C, DLX2, PAPSS1, HLA-DQA1, HEATR4, SLC26A9, SLFN13, NEK11, GIMAP5, RARG, USF3, S100A16, CNNM1, ADAM22, SLC6A1, ZBTB22, MAP1LC3A, SPSB4,
LRCH4, FLAD1, ADISSP, KRT74, RAPGEF1, KCNJ8, EPHB2, PTPRT, COL21A1, NPFFR1, ME3, TMEM273, BZW1, ARHGEF37, ATP11C, CD40LG, KDM5B, SOCS1, NKX2-2, CLEC4M, CLDN3, SCAF11, LRRC75A, SPINK13, SAXO5,
AP5S1, TMEM62, TMPRSS9, HPSE, CPA4, TRIM72, ALOX5, LRRC27, TAAR1, LRRC14B, GSTA3, TCEAL2, NELL2, WEE2, DAW1, CELF4, PDE4D, AGO3, SCAND1, SLC30A8, CKAP2, MAPK12, P2RY14, REXO4, TMPRSS3,
A2ML1, GJB3, KRTAP8-1, VAMP2, VWA8, PRR23C, ASB7, MYBPC3, HECTD3, MTMR1, TBX4, PLA2G15, PLXNC1, GRIPAP1, HTR6, SH3GL3, CLCN7, CD44, MIXL1, ERI2, CGA, SLC25A23, SLC2A2, METAP1D, CCDC120,
AIRE, IL33, CPEB2, HRH4, GNA15, ARFIP2, PCNX1, TXLNB, NOL4, SORBS2, TRPV3, DUSP15, CBLL2, MC2R, FLRT1, TRPC1, TMEM102, PPARGC1A, VWA3B, PLK3, LAMB1, GPR158, PITPNA, EFHC2, GZF1,
RCN3, HBP1, TMTC4, MAB21L2, CEP250, ARL14, SMIM19, PRDM13, SSX7, YIF1A, HDGFL2, CST5, ARHGAP44, PGGHG, ENPP1, TNIP1, TTYH3, NNAT, KIF13B, TMEM63A, TUBA1A, WNT4, ELFN2, ANO7, AMDHD2,
CPNE9, RHEBL1, TBC1D4, CSGALNACT1, SCGB1A1, AP1G1, FLRT2, FBXO39, ACSS1, MMP2, XKR7, SIRAL1, ARMCX2, CTDSP2, GPR26, MATN3, TRMT61B, GAL3ST1, IMMP1L, APBA2, OSTF1, HNRNPAB, PLXNA4, BTNL3, MAPKAPK3,
OTOG, PTPRJ, CDK2AP1, CDRT15L2, STOX2, ZSWIM4, EVPL, DCAF17, ADGRB2, RAB3IL1, COLGALT2, SLC7A14, RND1, GUCA1B, PLAC1, PI3, ZNF48, GTPBP1, KIAA0825, FLT4, ANKS4B, MTHFR, SH3PXD2B, RFXAP, SLC22A9,
TMEM67, SIGLEC15, RLIM, GJC2, PAX1, AGTRAP, TNFSF14, FANCD2OS, GPRASP1, PRMT9, ROS1, CLDN4, PPP2R5D, NT5C1B, DNAH7, MAPK8IP3, CBFA2T2, CLOCK, PLA2G4B, DLL4, PLEKHF2, TAMALIN, PLEKHG7, AAK1, SLC6A19,
NKAIN1, BMP1, PRR16, DTX4, SLC10A2, ADO, BRINP1, DZIP1L, ZMAT4, SIX1, RRM2B, TRARG1, KANK2, PHRF1, ZNF668, TDRKH, FLNA, PHYKPL, UBALD2, GPER1, CTDSP1, SORT1, KLHL27, GJA4, UGT1A1,
AP4E1, R3HDM2, AMIGO3, GCAT, DRC1, LATS2, PALM3, PKLR, SLC38A5, APBA1, BTN2A1, INSIG1, DCAF8L1, FAM186B, LRP4, PLEKHO2, HEBP1, PRSS12, DPYSL3, ACBD4, EFHD2, SARDH, CDHR2, DLK2, FCHSD2,
PRKD1, GUCY2F, IER3, SPAG4, DST, FAM3C, PI16, ZDHHC12, GSDME, DENND6A, ZNF43, IFT22, BMP2K, PPIC, ADGRA3, MPP3, NCOA2, AMELX, ARHGAP35, CD5L, DNASE1L2, ZNF436, HSD11B1L, CCDC180, IL17RE,
HOXB8, PRSS38, CLEC1A, DCC, TGFB3, BCAT2, ATG2B, DEFB126, DIP2B, TMEM64, STOML1, ALK, GON4L, ZNF473, GPR119, SMOX, GJB2, MAN2A2, MYH4, WNK4, UBXN1, ITGA2, ADGRG6, VWDE, PRR18,
EOGT, ZDHHC20, LTB, CST1, AP4M1, CYP17A1, AVPR1A, ASB1, CDSN, SELENBP1, PROB1, ECRG4, MYBPC2, CST11, FMO4, TMEM175, AKR1B15, ZFP37, SCRN1, MTA3, CCDC126, DNAJC18, TIE1, KCNT2, FADS1,
RAPSN, HLA-DMB, PER2, TRIP4, AQP12B, ATG3, MYG1, TNFAIP2, UBE4B, ZNF584, HACE1, TEX47, PHLDA3, PHF11, HMCES, DEFA6, CCR10, CCDC102A, CADM4, ARMC10, GRIN1, ZNF416, OXT, FOXE3, ANKRD26,
TMPRSS6, ZNF326, GPR157, APBB1, RPE65, GALNT8, LIN28B, AQP4, YIPF7, IL36B, ENTPD7, TBC1D10B, KCTD7, NTHL1, AQP5, AP1S1, MMP14, NEGR1, MTFP1, DIRAS1, ZIC5, TAFA1, GOLT1A, GLYATL2, TMEM69,
KDF1, KRTAP5-2, SLC30A7, WSCD1, SRPK2, ENPP5, RGMA, NFAM1, SUSD2, HDHD3, IFT52, KRT6A, TLR5, CSAD, EPHA2, ANP32A, PSPC1, MCM9, ZBTB26, FAM53B, TRIM42, CAV3, CENPV, LAMA2, KATNIP,
PCDH17, MATN1, PRICKLE3, INSYN1, SOCS6, CD164, ITPR3, COLEC12, DPYSL5, COL14A1, EMILIN3, ZNF383, PDZD8, ITGA6, ABTB1, TMEM100, ARFGEF3, ANXA13, SH3TC1, SERINC5, NINJ1, S100A3, UNC79, CD93, TMEFF1,
ZNF562, MIEF1, ANO3, ASB13, TMEM234, ATP7B, SP4, DRC3, MOGAT1, ZNF623, GTSF1L, MIB2, MMP9, PTTG2, RHOG, GMCL1, KIF2B, SSTR3, TSKS, MIA, ANXA3, CSNK1G3, RPS6KA4, ARPC5L, RGL2,
KCTD17, ATP9B, SDK2, SLC24A3, CNTFR, SCN9A, PTPRCAP, ISLR, CALHM6, PLAGL2, PUS7L, SIRT2, NEU1, C22orf15, SPATA45, NYAP1, BTBD18, TEX44, C1orf122, GPR146, MYO16, EBLN2, CCDC88C, ZCCHC7, CHD2,
TAL1, AANAT, TEX22, ARMCX5, CUL4B, FGFBP1, PCGF1, DOK7, PBX2, BRICD5, GRTP1, FAM43B, ANKRD31, B4GALNT4, LRRN4, CD209, PHLDA1, CARMIL2, SNX18, PPM1E, NAXD, ARHGAP26, VEGFD, APOBEC3H, NTF4,
PCDHGB2, DPY19L4, OCRL, DNAJC4, THAP9, PARP15, UPP2, LDLRAD2, PXDN, PSKH1, PCDH19, ADRA1A, LRAT, TRIM71, ETV2, IL17D, KBTBD3, CLRN3, ZNF384, ANK2, ADCYAP1, VNN1, KIR2DL4, ANKRD30B, HCN2,
PMFBP1, ROBO2, SOWAHA, MAP3K10, PITPNM3, DCAF4L2, KRTAP26-1, INPP5B, RILP, ZFAND2A, ANKRD33, HTR5A, B3GNT1, KLK7, PRSS55, CYP2F1, STARD10, ZDHHC18, NIPA2, DXO, NRTN, CLEC4E, NCMAP, KRTCAP3, THUMPD3,
PANX2, NCKIPSD, SLAMF8, THOP1, RAB32, MDGA1, PLXNB1, CCL22, ROM1, TXNDC15, KCNH2, LMTK2, FHOD1, SLC26A1, ZNF529, SHB, CD163, CHAT, HLA-DPB1, TXNDC2, NYAP2, ANKRD55, NUCB1, OLR1, NMUR1,
HDC, CSRNP2, MLH3, GPX3, SGK1, ARL10, SLC16A6, FCRL5, PEAR1, PRRC2C, SOX6, BMX, ZNF140, CSMD3, ZEB1, GRN, TRIM6, PLA2G6, NAP1L2, CFAP61, DCHS1, HOXA6, FAT4, PAQR9, MAGED2,
MUC17, STK11, MTM1, DCAF12, THRB, ADA, SLC44A4, PSKH2, KRT26, L3HYPDH, CLK3, STIMATE, ITPRID2, TGFBR3L, PRAF2, CLIP2, CISD2, SLCO4C1, SCARF1, LACTB, PM20D2, NALCN, DHRS3, SEC24D, FSIP1,
SV2B, ROCK1, MAVS, SLC46A2, UBE2QL1, AARSD1, CELA2B, SYNE1, LRRC72, PDLIM1, DEGS2, KCNJ1, WNT9B, RMND5B, BIN2, GNG7, HMBOX1, FARP2, TLNRD1, VSTM2L, GRIP1, TCEAL5, C8A, SLC20A1, GAD2,
DMBX1, TTN, SIM1, CLEC2L, FBXL8, ARMC8, KCNA3, CD80, ASPM, CLN8, FTCD, DUOX2, STXBP5L, CITED4, MCTS1, CCDC60, ZGRF1, EHD4, PDIK1L, GRAMD2B, ATP6V0A1, PRPH, ENKD1, RIPK4, SEMA3E,
MTERF2, ZNF611, ANKIB1, DTX3L, LOXHD1, ZXDC, MAGI2, CAMK2A, CELF6, SP1, PPM1A, AHDC1, CTRC, PIGM, TUBB2A, PPOX, RNASE1, C11orf86, ATP4B, RAB25, ZNF528, DHRS9, BAZ1B, ATF6B, ZCCHC24,
GSDMB, RAB3IP, VWA3A, PROC, SIN3B, APLNR, PITPNM2, ACE, CLDN11, EFHD1, ABCC10, KIAA1191, C1orf210, SLC43A2, CEACAM6, ACP6, AMN, TOR1AIP2, PRRC2B, NEU4, ANXA2, XIRP1, KLHL18, SCAF1, CRELD1,
FAM184B, CC2D1A, ICOSLG, TRAPPC6B, ANKRD2, VPS13B, KCNC1, ZNF808, CTSW, CAMK2N1, MIOX, NIPAL4, FDX1, RYR3, PPP1R14A, REST, SLC47A1, GPR78, FGF1, IPCEF1, CST4, NID1, KLK6, INSL3, ZNF362,
EPHB6, KLHL9, GGTLC1, PLEK2, DUSP7, C1QL1, EDIL3, KIF26B, RAET1E, SPATA21, PNMT, OSGIN2, CCDC28B, CLDN19, FGF20, CLVS2, SAXO4, FBXO9, GYPC, FAM89B, DPH7, ZNF148, CTSH, FGF17, AGTR1,
SCML4, LIMA1, POM121, SPINK4, DENND1A, SDR9C7, ATP5MC2, ZNF672, C1QL4, MAGIX, CARHSP1, TTC9B, GSTK1, CDYL, PEMT, ZBTB39, ZFP90, TMOD3, NOAZFP, MAGEC2, RGS10, BEST1, CORO1B, ATF7, FLG2,
CIB4, ABHD18, ATP10B, TNS2, TFDP2, MTERF1, NPAS3, GPRC6A, TMEM179B, EDN2, GDPD4, C19orf84, GLOD4, DFFA, LAMA3, QNG1, TEP1, JPH2, MYOZ3, WDCP, IFNLR1, SELENOT, WASF1, GJA8, SLC22A7,
CCDC158, CFAP53, PARP4, EPDR1, TIGD5, CCDC88B, ABCG8, TRIM15, GNAO1, METTL18, DEFB115, ABHD2, LOXL4, TRERF1, ARPC1A, RALGAPB, ETV3, SMO, PODNL1, GMIP, ZNF543, NIN, ALDH1B1, UBE2O, SORCS2,
MAPK4, NUDT16, MROH9, LUZP4, CHRNB4, RCAN2, PYCARD, SP9, BOD1L2, PHF1, JUNB, PRKACG, PDE8A, NEFH, TM4SF1, C2, PLPP2, DDX60L, CDC42BPB, TPCN2, OTOP2, ARF3, MST1R, MAGEE2, ADGRA1,
SAPCD1, DGKQ, ELMO2, IMPG1, EPAS1, RUNX2, DNAJC22, SGSM3, FAM153A, FURIN, FJX1, PGAP6, CD69, MOXD1, CATSPERH, PRR23A, NUDT15, PHYHD1, CHRNG, TM6SF2, HSF4, ERGIC1, WTIP, THBD, CST6,
ELANE, PTPRH, RFX4, COL6A6, OTUD4, PBX4, POFUT3, UBASH3A, MOSPD3, CLMB, RETREG2, C3orf52, NAAA, LMNB2, TIMP1, ZNF74, PIK3IP1, TMEM39B, SLC30A2, PRKAB2, ICAM5, FRY, TRMT13, THBS2, FAM193A,
OCSTAMP, PRMT8, ZNF660, SH3GL2, NR1D1, ITGB1BP1, MUTYH, CLEC1B, NUMB, IL9, ADCK2, TYRO3, PC, GPX6, VNN2, MKS1, ZNF747, CNPY1, CD247, UBE2Q2, FAM111B, KRTAP12-3, SSTR4, IL22RA1, SRGAP3,
CD276, E2F1, PDE3B, ELF4, ATP1A2, NPY1R, SACK1B, PAN2, SLC26A5, LRRN3, CD300A, CASKIN1, PLCE1, FRMD7, STUB1, SEPTIN4, ZNF345, ZNF502, UBE2Z, SULF1, KIAA0319L, LONP2, FUT7, GMNC, RNF123,
EXOC3L4, BRWD3, UBP1, KHDC1L, USP20, YWHAG, PSTPIP1, ITGAE, SYDE1, BAIAP2L2, ANGPT4, EGFL8, NIBAN3, PASK, FCN1, OXCT2, ACTBL2, MYL9, POU3F3, IL17A, CCS, PLXNA2, PRKCH, TECTA, ZSWIM5,
MSH5, APPBP2, DNPH1, GIPC1, R3HDML, RNF152, PDLIM2, PHF6, DEPDC7, CHN2, RBP1, FMC1, PARP12, ZNF860, HAP1, ENOPH1, SEMA5B, ANKRD37, KIF21A, METTL15, CHST15, GPR27, TMIGD2, DGKI, TESK2,
CNGB3, TSPAN6, LGALS13, BHLHE41, HMCN1, MC1R, SLC9C1, DOP1A, FANK1, TBC1D12, GPR85, MTA2, MUC16, CCNO, MSANTD3, TMC7, CHURC1, SLA2, BNIP3L, KIF20B, KRT2, CTRL, STK32C, TRPM3, MYO1C,
CD68, LCLAT1, R3HDM4, OXER1, CDC25B, CST3, TMEM151B, PLXDC1, PCDHGA5, MAP3K6, EPM2AIP1, FOXQ1, SIK2, MAN2C1, TIPARP, PARD6A, HOXC13, SLC38A8, C4BPB, PSG5, NPL, PPT2, SPATA32, ASPH, GAS2L1,
KDM4B, ITSN1, CYP2W1, TAP2, SMAD6, ENGASE, NDP, NR4A3, SYNGR1, GAL3ST2, RDH5, SEL1L3, TMEM229A, RTL9, SGO2, FKBP11, CIMIP2C, GM2A, ODF2, ALDOB, FGR, SETD6, ETFB, OSBP2, TRIM59,
TP53I3, S100A4, TMEM255A, VSIG4, ELOVL7, ESRRG, SLC18A3, LYPD1, RAB11B, SOX21, ZFYVE28, UNC5A, RABEP2, DRP2, HSD17B8, MC4R, IGSF6, TFF2, NEK5, C20orf144, CDC25A, TRIM23, SMAD3, BAZ1A, COLEC10,
ITPRIP, GSC, ATG7, GSG1L, RDH8, RIOK3, RPGRIP1, WDR20, GLP2R, CACNB3, DHRS7, FES, BTC, MBIP, DAZAP2, MAP7D1, IQCJ, LRRC34, PHLPP2, MPV17L2, RAB23, OBSCN, PLD3, HK3, LTC4S,
OTOP3, MAP3K3, CLEC11A, BBS12, FBXO34, TP53AIP1, TTC34, BRMS1, CDC50A, EDARADD, IRGC, HHIPL1, WDTC1, CCDC167, FAM117A, ABCB4, AGFG1, FAM81B, ISCA1, TAP1, SCG5, ANKRD61, GAA, ACSM4, MMD2,
FAM124B, LTAP1, DCAKD, KRT82, PDLIM3, MTO1, MAFB, ZBTB48
